Therapeutic Target Database, successful target

Drugs by highest clinical status
Approved: lifitegrast (inhibitor)
Phase 3: Alicaforsen (antagonist)
Phase 2: APC-8015F (modulator); BI-505
Phase 1: AIC100
Terminated: A-252444.0 (antagonist); MOR-102; GI-270384X (modulator)
Investigative: ISIS-1939 (modulator)

Function: During leukocyte trans-endothelial migration, ICAM1 engagement promotes the assembly of endothelial apical cups through ARHGEF26/SGEF and RHOG activation. ICAM proteins are ligands for the leukocyte adhesion protein LFA-1 (integrin alpha-L/beta-2).
Class: Immunoglobulin
Synonyms: Major group rhinovirus receptor; Intercellular adhesion molecule 1; ICAM-1; CD54
Gene: ICAM1
Target: Intercellular adhesion molecule ICAM-1 (ICAM1)
